# leukoencephalopathy with vanishing white matter 4

Organism: Homo sapiens
Source: Alliance of Genome Resources disease annotations
Evidence codes: IAGP association of genotype and phenotype

A leukoencephalopathy with vanishing white matter that has material basis in compound heterozygous mutation in the EIF2B4 gene on chromosome 2p23.

Associated genes (1):
- EIF2B4 (eukaryotic translation initiation factor 2B subunit delta): implicated, IAGP

Identifier: DOID:0070371
Synonyms: EIF2B4-RELATED CONDITION; leukoencephalopathy with vanishing white matter 4, with or without ovarian failure; VWM4
Parent terms: is a leukoencephalopathy with vanishing white matter
